pulmonary trunk
Mus musculus, Alliance of Genome Resources curated wild-type expression

Identifier: EMAPA:17015
Parent terms: part of arterial system; part of aortico-pulmonary spiral septum
Aspect: anatomical structure

Genes expressed here (39):
- Acta2 (actin alpha 2, smooth muscle, aorta): (TS21, immunohistochemistry) PMID:18508041; (TS25, immunohistochemistry) PMID:18816838; 1 more
- Adamts10 (ADAM metallopeptidase with thrombospondin type 1 motif 10): (TS25, knock-in reporter) PMID:30201140
- Adarb1 (adenosine deaminase, RNA-specific, B1): (TS17, RNA in situ) PMID:12466854
- Aoc3 (amine oxidase, copper containing 3): (TS22, immunohistochemistry) PMID:18729210
- Ccn1 (cellular communication network factor 1): (TS21, RNA in situ) PMID:1419914; (TS22, RNA in situ) PMID:1419914; 1 more
- Ccn2 (cellular communication network factor 2): (TS22, RNA in situ) PMID:15376321; (TS23, RNA in situ) PMID:21267068
- Col1a1 (collagen, type I, alpha 1): (TS25, immunohistochemistry) PMID:18816857
- Col1a2 (collagen, type I, alpha 2): (TS25, immunohistochemistry) PMID:18816857
- Col3a1 (collagen, type III, alpha 1): (TS25, immunohistochemistry) PMID:18816857
- Dgcr8 (DGCR8, microprocessor complex subunit): (TS20, RNA in situ) PMID:12705904
- Evc (EvC ciliary complex subunit 1): (TS23, RNA in situ) PMID:19251731
- Evc2 (EvC ciliary complex subunit 2): (TS23, RNA in situ) PMID:19251731
- Fbn1 (fibrillin 1): (TS21, RNA in situ) PMID:7744963
- Fbn2 (fibrillin 2): (TS21, RNA in situ) PMID:7744963
- Foxc1 (forkhead box C1): (TS27, knock-in reporter) PMID:10479458; (TS17, RNA in situ) PMID:10479458; 1 more
- Foxc2 (forkhead box C2): (TS17, RNA in situ) PMID:10479458
- Fzd2 (frizzled class receptor 2): (TS22, RNA in situ) PMID:11303904; (TS26, RNA in situ) PMID:11303904; 2 more
- Gata6 (GATA binding protein 6): (TS23, immunohistochemistry) PMID:14516673
- Itga2 (integrin alpha 2): (TS21, immunohistochemistry) PMID:7521231; (TS24, RNA in situ) PMID:7521231; 2 more
- Itgb1 (integrin beta 1 (fibronectin receptor beta)): (TS23, RNA in situ) PMID:9019241
- Kcne1 (potassium voltage-gated channel, Isk-related subfamily, member 1): (TS27, knock-in reporter) PMID:12741710
- Ldb3 (LIM domain binding 3): (TS22, RNA in situ) PMID:10391924
- Lrp2 (low density lipoprotein receptor-related protein 2): (TS19, immunohistochemistry) PMID:26822476; (TS20, immunohistochemistry) PMID:26822476
- Nat1 (N-acetyl transferase 1): (TS21, immunohistochemistry) PMID:9839355
- Nat2 (N-acetyltransferase 2 (arylamine N-acetyltransferase)): (TS21, immunohistochemistry) PMID:9839355
- Pecam1 (platelet/endothelial cell adhesion molecule 1): (TS20, immunohistochemistry) PMID:31112709; (TS24, immunohistochemistry) PMID:31112709; 2 more
- Postn (periostin, osteoblast specific factor): (TS24, immunohistochemistry) PMID:18313657
- Prdm6 (PR domain containing 6): (TS23, RNA in situ) PMID:16537907
- Prrx1 (paired related homeobox 1): (TS22, RNA in situ) PMID:7577675
- Ptger4 (prostaglandin E receptor 4 (subtype EP4)): (TS27, RNA in situ) PMID:22342504
- S1pr1 (sphingosine-1-phosphate receptor 1): (TS24, RNA in situ) PMID:9226368
- Scube2 (signal peptide, CUB domain, EGF-like 2): (TS23, RNA in situ) PMID:21822616; (TS22, RNA in situ) PMID:21822616
- Setd4 (SET domain containing 4): (TS17, RNA in situ) PMID:12466854
- Slc6a4 (solute carrier family 6 (neurotransmitter transporter, serotonin), member 4): (TS20, RNA in situ) PMID:17987662
- Sost (sclerostin): (TS27, RNA in situ) PMID:17195180; (TS23, RNA in situ) PMID:17195180
- Tacc1 (transforming, acidic coiled-coil containing protein 1): (TS24, immunohistochemistry) PMID:16496324
- Tango2 (transport and golgi organization 2): (TS21, RNA in situ) PMID:8268909
- Tbx1 (T-box 1): (TS23, knock-in reporter) PMID:26708418; (TS20, knock-in reporter) PMID:26708418; 1 more
- Tbx20 (T-box 20): (TS27, RNA in situ) PMID:10940636
